Organism: Homo sapiens
Source: ChEA3 tissue library, circulatory
Content: genes co-expressed with the factor in samples of this tissue

Co-expressed genes (300):
GATA3, C1orf226, ZNF467, GDPD5, BCAM, CMIP, GATA2, DYRK1B, RANBP10, MARCKSL1, AC009336.19, FIGNL2, CASKIN2, FCGRT, SEMA6C, FAM117A, ZNRF1, FAM78A, TSPAN18, NOP53, RNASE1, DAB2IP, TSHZ1, ADCY4, RNF44,
CDH24, SF3A2, ZNF358, DNAJC4, PIK3C2B, TNFRSF14, ELK3, RAD9A, SLC12A9, SELENON, FBRSL1, HOXA7, ARAP3, SOX13, REC8, EFCC1, MAP3K11, ZBED3, RFX1, HDAC7, SNN, C1QTNF5, CIC, EBF4, MIF4GD,
ULK1, DMTN, TLE3, MTMR9LP, MDK, TAF1C, TAMALIN, PBX2, BMF, DLL1, HOXA11, VWCE, TCN2, TRAF7, HOXA5, SLC25A29, MVB12B, GPR162, ZMIZ2, GGA3, SLC45A3, SHC2, NOS1AP, RP11-691N7.6, CCDC120,
VAMP5, HOXA6, NHSL3, AHDC1, NBEAL2, HOXD4, CCDC159, MLXIP, GPR146, TEN1-CDK3, HLA-E, TSPAN11, FAM43A, PLTP, AC255361.1, C20orf96, SOX18, FLI1, MYRIP, BRD3, MEX3A, HOXA4, NUDT14, RGL2, HOXA10,
JUP, C17orf58, TMEM94, MBD6, RAMP2, NXN, PDLIM1, KDM6B, JAG2, SLC25A6, RP11-183G22.1, NPR1, GRAMD1A, GPAA1P2, SHANK3, ZNF219, NEIL1, SCX, PRKAR1B, CPLX1, CCDC88C, OSBP2, RXRA, ABCD4, SSBP4,
CYYR1, VWF, HSPB1, ZNF362, SIPA1, CCM2L, RPH3AL, TGFB1, ACE, NINL, INKA1, NR2F2, TLE2, MTA1, ORAI1, MKNK2, KLF2, PROCR, SLC26A11, HOXA9, NYNRIN, PLD2, PHF2, MLLT6, EPAS1,
RPL7AP34, PPT2, EML3, MANSC1, ADGRL1, TMC7, HOMER3, ZNF276, LRCOL1, CPNE5, XRCC1, COL18A1, PLXNB3, ADAMTS7P1, AP000281.1, TMEM255B, PIDD1, CADM4, WWTR1, ERF, BBC3, PCGF2, LIMD2, ALDH1A2, POU6F1,
GIMAP1, PACS2, VWFP1, SPSB3, ESAM, PRICKLE1, TTYH3, THEM6, PIP5K1C, PRKD2, PRICKLE4, TNFSF10, CRIP2, ATXN2L, PRR14, RGS12, NOS3, RNF208, MLLT1, GDF3, AC016894.1, NAXE, ARHGAP27, RPL13P2, TMEM79,
CTD-2192J16.22, KCTD12, KMT2B, CLDN15, HOXB7, EMCN, LDB2, BAG6, SLC5A10, PRRG2, PTOV1, ATN1, ARVCF, CEP68, BICRA, CCNJL, CPSF1, BRD4, RPL17P26, HAPLN3, DTX3, MAP2K7, FAM171A2, ARHGEF15, STK40,
PTMS, MBOAT7, RP11-949J7.8, BGN, CAVIN2, C3orf86P, RPL7P12, RNPEPL1, PLAAT3, RPL10, LYL1, TRIM47, CIDEB, SUOX, RP11-24H1.1, MVB12A, EIF3F, FOXP4, ZDHHC14, WSCD1, ARHGAP17, DOCK6, DCST2, SH2B1, REPIN1,
HIP1, TNFRSF1B, WFS1, RNF166, ANKRD13B, RP11-274B21.2, ZNF496, INO80B-WBP1, AQP1, RPLP1, MMP15, SGSH, RP11-159H3.1, PNKD, SLC67A1-AS, TSC2, RARA, AP2A2, MATCAP1, PRR12, EIF4BP7, SETD1A, SHROOM2, RNASEH2C, RHPN1,
CLEC14A, RPS2P48, DGAT1, SDHAF2, CNOT3, MDFI, PLCD3, RPS7P10, RPS28, LRCH4, INTS15, FRAT1, EPHB4, PLXND1, RPL28, AQP5, ROBO3, AGAP3, SLCO2A1, PRCP, PRAG1, CTC-260F20.3, SERPINH1P1, MARK4, DOK3

Transcription factor: NFATC1 (nuclear factor of activated T cells 1)
